regulation of phosphatidylcholine metabolic process
Canis lupus familiaris, Gene Ontology annotations

Any process that modulates the frequency, rate or extent of phosphatidylcholine metabolic process.

Identifier: GO:0150172
Parent terms: is a regulation of phospholipid metabolic process
Regulates: regulates phosphatidylcholine metabolic process
Aspect: biological process
Evidence codes: IEA electronic annotation

Genes annotated directly (1):
- MFSD2A (MFSD2 lysolipid transporter A, lysophospholipid): involved in, IEA
